Gene set: fibromatosis
Species: Homo sapiens
Database: Harmonizome dataset GeneRIF Biological Term Annotations
Description: A poorly circumscribed neoplasm arising from the soft tissues. It is characterized by the presence of spindle-shaped fibroblasts and an infiltrative growth pattern. (Experimental Factor Ontology, EFO_0000497)
Set type: biological term
Association: gene-biological term associations from literature-supported statements describing functions of genes
Measurement: association by literature curation

Genes (17):
ANTXR2, APC, CDKN2A, CTNNB1, ESR2, GSK3B, ITGA2, KIT, L1CAM, MCM5, MKI67, PCNA, RB1, SERPINE1, SOS1, TGFB1, TGFBR2
